VAPB (Homo sapiens): relations recorded in curated interaction databases

VAPB interacts with ABCE1 (BioGRID) [PMID 26344197]; ACBD4 (IntAct/BioGRID) [PMID 26186194, 28514442, 33961781, 35271311]; ACBD5 (IntAct/BioGRID) [PMID 26186194, 28514442, 33961781, 34079125, 34948065, 35271311]; ADCY7 (BioGRID) [PMID 33961781]; AFTPH (IntAct/BioGRID) [PMID 26186194, 28514442, 33961781, 35271311]; AGPAT3 (BioGRID) [PMID 33961781]; AGR2 (BioGRID) [PMID 30575818]; AHCTF1 (BioGRID) [PMID 26186194, 33961781]; AIG1 (IntAct/BioGRID) [PMID 32296183]; AKAP11 (IntAct/BioGRID) [PMID 26186194, 28514442, 33961781, 35271311]; ALDH3A2 (BioGRID) [PMID 35271311]; ALK (IntAct/BioGRID) [PMID 35384245]; ALPK2 (BioGRID) [PMID 33961781]; ANLN (BioGRID) [PMID 33961781]; AP2B1 (IntAct) [PMID 32814053]; APOL2 (BioGRID) [PMID 34948065]; APP (IntAct) [PMID 26045787]; AQP2 (BioGRID) [PMID 28931009]; AQP6 (IntAct/BioGRID) [PMID 32296183]; ARF6 (BioGRID) [PMID 34079125]; ARHGEF12 (IntAct/BioGRID) [PMID 26186194, 28514442, 33961781, 35271311]; ARHGEF5 (IntAct/BioGRID) [PMID 32203420]; ARL16 (IntAct) [PMID 32814053]; ASPH (BioGRID) [PMID 35271311]; ATL3 (IntAct/BioGRID) [PMID 26496610].
VAPB interacts with ATP2A1 (BioGRID) [PMID 34079125]; ATP2A2 (BioGRID) [PMID 35271311]; ATP5PB (BioGRID) [PMID 31536960]; ATP5PD (BioGRID) [PMID 31536960]; AXL (BioGRID) [PMID 35022314]; B3GAT1 (BioGRID) [PMID 34079125]; BAG6 (BioGRID) [PMID 24885147]; BCAP31 (BioGRID) [PMID 34079125, 35271311]; BCL10 (BioGRID) [PMID 33961781]; BET1 (IntAct/BioGRID) [PMID 29568061]; BICD2 (BioGRID) [PMID 28718761]; BIRC3 (BioGRID) [PMID 30948266]; BRIP1 (IntAct/BioGRID) [PMID 26186194, 28514442, 33961781]; C6orf47 (BioGRID) [PMID 35271311]; CAND1 (BioGRID) [PMID 26344197]; CANX (IntAct/BioGRID) [PMID 29568061, 35271311]; CAPZB (BioGRID) [PMID 35271311]; CBX5 (BioGRID) [PMID 35271311]; CCDC40 (IntAct/BioGRID) [PMID 27173435]; CCDC47 (BioGRID) [PMID 35271311]; CCDC6 (BioGRID) [PMID 35384245]; CCNB2 (IntAct/BioGRID) [PMID 26186194, 28514442, 33961781]; CD79A (IntAct/BioGRID) [PMID 32296183]; CD81 (IntAct) [PMID 32900848]; CDC42 (BioGRID) [PMID 31871319].
VAPB interacts with CDH1 (BioGRID) [PMID 25468996]; CEBPZ (IntAct/BioGRID) [PMID 26186194, 28514442, 33961781]; CELSR2 (IntAct/BioGRID) [PMID 28514442, 33961781]; CEP83 (IntAct/BioGRID) [PMID 30021884]; CFTR (IntAct/BioGRID) [PMID 26618866, 35156780, 36012204]; CISD2 (BioGRID) [PMID 35271311]; CKAP4 (BioGRID) [PMID 34079125, 35271311]; CLEC16A (BioGRID) [PMID 36538041]; CLPTM1L (BioGRID) [PMID 33961781]; CLUAP1 (BioGRID) [PMID 29615496]; COA3 (BioGRID) [PMID 31536960]; COIL (BioGRID) [PMID 35271311]; COMTD1 (BioGRID) [PMID 33961781]; COPA (BioGRID) [PMID 35271311]; COPB2 (BioGRID) [PMID 35271311]; COPE (BioGRID) [PMID 35271311]; COX14 (IntAct/BioGRID) [PMID 29568061]; COX4I1 (BioGRID) [PMID 26344197]; COX5B (BioGRID) [PMID 26344197]; COX6C (BioGRID) [PMID 31536960]; COX7C (BioGRID) [PMID 31536960]; CTU2 (IntAct/BioGRID) [PMID 26186194, 28514442, 33961781]; CXADR (BioGRID) [PMID 34079125]; CYB561 (IntAct/BioGRID) [PMID 32296183]; CYBRD1 (IntAct/BioGRID) [PMID 32296183].
VAPB interacts with CYP2C9 (BioGRID) [PMID 34079125]; CYP3A7 (BioGRID) [PMID 33961781]; DDOST (BioGRID) [PMID 24885147, 26344197, 35271311]; DDR2 (IntAct/BioGRID) [PMID 35384245]; DEGS1 (BioGRID) [PMID 35271311]; DERL1 (BioGRID) [PMID 34079125]; DHFR2 (BioGRID) [PMID 34079125]; DHRS7 (BioGRID) [PMID 35271311]; DNAJC1 (BioGRID) [PMID 33957083]; DNAJC15 (BioGRID) [PMID 33957083]; DNAJC16 (BioGRID) [PMID 33957083]; DNAJC25 (BioGRID) [PMID 33957083]; DOP1A (IntAct/BioGRID) [PMID 28514442, 33961781]; DTX2 (BioGRID) [PMID 35198878]; DUSP15 (BioGRID) [PMID 28675297]; DUSP9 (BioGRID) [PMID 27432908]; E2F1 (BIND) [PMID 12808131]; EBAG9 (IntAct/BioGRID) [PMID 32296183]; EBP (IntAct/BioGRID) [PMID 32296183]; EGFR (IntAct/BioGRID) [PMID 35384245]; EHMT2 (IntAct) [PMID 26028330]; ELOVL4 (IntAct/BioGRID) [PMID 32296183]; ELOVL5 (BioGRID) [PMID 34079125]; EMD (IntAct/BioGRID) [PMID 25910212, 34079125, 34948065, 35271311]; EPHA3 (IntAct/BioGRID) [PMID 35384245].
VAPB interacts with EPHA5 (IntAct/BioGRID) [PMID 35384245]; EPHA8 (IntAct/BioGRID) [PMID 35384245]; ERBB2 (IntAct/BioGRID) [PMID 24189400, 26496610, 35384245]; ERBB3 (IntAct/BioGRID) [PMID 35384245]; ERGIC1 (BioGRID) [PMID 34079125]; ERGIC2 (BioGRID) [PMID 34079125]; ERLIN1 (BioGRID) [PMID 35271311]; ESR2 (BioGRID) [PMID 29509190]; ESRRB (BioGRID) [PMID 24189400]; ESYT1 (BioGRID) [PMID 35271311]; ESYT2 (BioGRID) [PMID 35271311]; EYA2 (BioGRID) [PMID 27432908]; FAF1 (BioGRID) [PMID 24885147, 26389662, 28443643]; FAF2 (IntAct/BioGRID) [PMID 22119785]; FAM118B (IntAct/BioGRID) [PMID 26186194, 28514442, 33961781]; FAM170A (IntAct/BioGRID) [PMID 26186194, 28514442, 33961781]; FAM174A (IntAct/BioGRID) [PMID 32296183]; FAM83G (IntAct/BioGRID) [PMID 26186194, 28514442, 33961781, 35271311]; FANCD2 (BioGRID) [PMID 33961781]; FAXC (BioGRID) [PMID 33961781]; FCSK (BioGRID) [PMID 34948065]; FGFR1 (IntAct/BioGRID) [PMID 35384245]; FGFR3 (IntAct/BioGRID) [PMID 35384245]; FHIP2B (IntAct) [PMID 34882091]; FIS1 (BioGRID) [PMID 32877691].
VAPB interacts with FKBP8 (BioGRID) [PMID 32877691]; FLT4 (IntAct/BioGRID) [PMID 35384245]; FSCN1 (BioGRID) [PMID 31298480]; FZR1 (BioGRID) [PMID 33306668]; G3BP1 (IntAct) [PMID 34901782]; GAPDH (IntAct) [PMID 17540579]; GATA3 (IntAct) [PMID 26028330]; GDPD1 (BioGRID) [PMID 35271311]; GET3 (BioGRID) [PMID 24885147, 35271311]; GET4 (BioGRID) [PMID 24885147]; GJA1 (BioGRID) [PMID 34079125]; GJD3 (BioGRID) [PMID 34079125]; GLP1R (BioGRID) [PMID 28597972]; GNB1 (BioGRID) [PMID 35271311]; GNG5 (BioGRID) [PMID 35271311]; GOLT1B (IntAct/BioGRID) [PMID 26496610]; GPAA1 (BioGRID) [PMID 33961781]; GPN3 (IntAct/BioGRID) [PMID 28514442, 33961781]; GPR25 (IntAct/BioGRID) [PMID 25416956, 32296183]; H4C1 (BioGRID) [PMID 30804502]; H4C11 (BioGRID) [PMID 30804502]; H4C12 (BioGRID) [PMID 30804502]; H4C13 (BioGRID) [PMID 30804502]; H4C14 (BioGRID) [PMID 30804502]; H4C15 (BioGRID) [PMID 30804502].
VAPB interacts with H4C16 (BioGRID) [PMID 30804502]; H4C2 (BioGRID) [PMID 30804502]; H4C3 (BioGRID) [PMID 30804502]; H4C4 (BioGRID) [PMID 30804502]; H4C5 (BioGRID) [PMID 30804502]; H4C6 (BioGRID) [PMID 30804502]; H4C8 (BioGRID) [PMID 30804502]; H4C9 (BioGRID) [PMID 30804502]; HACD3 (IntAct) [PMID 18160438]; HEATR1 (BioGRID) [PMID 33961781]; HEATR5B (IntAct/BioGRID) [PMID 26186194, 28514442, 33961781]; HEATR6 (BioGRID) [PMID 33961781]; HNRNPC (BioGRID) [PMID 22939629]; HNRNPH1 (BioGRID) [PMID 26760575]; HRAS (IntAct) [PMID 30194290]; HSD17B11 (BioGRID) [PMID 34079125]; HSD17B13 (IntAct/BioGRID) [PMID 32296183]; HSD3B7 (BioGRID) [PMID 34079125]; HSPA8 (BioGRID) [PMID 32687490]; IGF1R (IntAct/BioGRID) [PMID 35384245]; IL18R1 (IntAct/BioGRID) [PMID 30021884]; INSIG1 (IntAct/DIP/BioGRID) [PMID 16606821]; INSR (IntAct/BioGRID) [PMID 35384245]; INSRR (IntAct/BioGRID) [PMID 35384245]; INTU (IntAct/BioGRID) [PMID 27173435].
VAPB interacts with IRAK1 (BioGRID) [PMID 34948065]; ITPRIPL1 (BioGRID) [PMID 33961781]; JAGN1 (IntAct/BioGRID) [PMID 32296183]; JMY (IntAct/BioGRID) [PMID 26186194, 28514442, 33961781]; JUN (IntAct) [PMID 25609649]; KCNA4 (BioGRID) [PMID 33961781]; KCNB1 (BioGRID) [PMID 29941597]; KLHL28 (BioGRID) [PMID 33961781]; KPNA2 (IntAct/BioGRID) [PMID 30021884]; KRAS (IntAct/BioGRID) [PMID 30194290, 34079125]; KRTAP9-2 (IntAct) [PMID 32814053]; LAMP1 (IntAct/BioGRID) [PMID 29568061]; LAMP2 (BioGRID) [PMID 34079125]; LAMP3 (BioGRID) [PMID 34079125]; LBR (BioGRID) [PMID 35271311]; LMAN1 (BioGRID) [PMID 34079125]; LMBR1L (BioGRID) [PMID 31073040]; LMNA (IntAct/BioGRID) [PMID 29568061, 34079125]; LMNB1 (BioGRID) [PMID 34079125]; LNPK (BioGRID) [PMID 34079125]; LRRC59 (BioGRID) [PMID 34079125]; LSG1 (IntAct/BioGRID) [PMID 26186194, 28514442, 33961781, 35271311]; LTBR (BioGRID) [PMID 26186194]; MAD2L2 (IntAct/BioGRID) [PMID 29656893]; MAP1S (BioGRID) [PMID 33961781].
VAPB interacts with MAP4K3 (IntAct/BioGRID) [PMID 28514442, 33961781]; MAPT (IntAct) [PMID 35063084]; MARCHF5 (BioGRID) [PMID 32877691, 34964862]; MARCKS (BioGRID) [PMID 34079125]; MGST1 (BioGRID) [PMID 31536960]; MICAL3 (IntAct/BioGRID) [PMID 28514442, 33961781]; MIGA2 (IntAct/BioGRID) [PMID 26186194, 28514442, 33961781, 35271311]; MORF4L1 (BioGRID) [PMID 26344197]; MORF4L2 (BioGRID) [PMID 26344197]; MPRIP (IntAct/BioGRID) [PMID 28514442, 33961781]; MPST (BioGRID) [PMID 22939629]; MT-ND5 (BioGRID) [PMID 26186194]; MTCH2 (BioGRID) [PMID 31536960]; MTMR12 (BioGRID) [PMID 27432908]; MTNR1A (IntAct/BioGRID/HPRD) [PMID 17215244, 26514267]; MUSK (IntAct/BioGRID) [PMID 35384245]; NAA40 (BioGRID) [PMID 33916271]; NACAD (IntAct/BioGRID) [PMID 26186194, 28514442, 33961781]; NAV1 (BioGRID) [PMID 33961781]; NBEAL2 (BioGRID) [PMID 33961781]; NBR1 (IntAct/BioGRID) [PMID 26186194, 28514442, 33961781]; NCAPD3 (IntAct) [PMID 29028794]; NDUFA12 (IntAct/BioGRID) [PMID 28514442, 33961781]; NDUFA7 (IntAct/BioGRID) [PMID 26186194, 28514442, 33961781]; NDUFB11 (BioGRID) [PMID 33961781].
VAPB interacts with NDUFB3 (IntAct/BioGRID) [PMID 28514442, 33961781]; NDUFB8 (IntAct/BioGRID) [PMID 26186194, 28514442, 33961781]; NDUFB9 (BioGRID) [PMID 31536960]; NDUFS4 (IntAct/BioGRID) [PMID 28514442, 31536960, 33961781]; NDUFS6 (IntAct/BioGRID) [PMID 28514442, 33961781]; NDUFV3 (BioGRID) [PMID 26186194]; NFATC2 (BioGRID) [PMID 27637333]; NFKB1 (IntAct) [PMID 25609649]; NGB (BioGRID) [PMID 31405213]; NIPAL1 (BioGRID) [PMID 33961781]; NIPSNAP2 (BioGRID) [PMID 31536960]; NME1 (BioGRID) [PMID 34948065]; NOL11 (BioGRID) [PMID 26186194, 33961781]; NRAS (IntAct) [PMID 30194290]; NSDHL (BioGRID) [PMID 35271311]; NSUN4 (BioGRID) [PMID 34948065]; NTRK1 (IntAct/BioGRID) [PMID 25921289, 35384245]; NTRK2 (IntAct/BioGRID) [PMID 35384245]; NTRK3 (IntAct/BioGRID) [PMID 35384245]; NUP155 (BioGRID) [PMID 34079125]; OSBP (IntAct/BioGRID) [PMID 24885147, 26186194, 28514442, 33961781, 35271311]; OSBP2 (IntAct/BioGRID) [PMID 24885147, 26186194, 28514442, 33961781]; OSBPL10 (IntAct/BioGRID) [PMID 24885147, 26186194, 28514442, 33961781, 35271311]; OSBPL11 (IntAct/BioGRID) [PMID 24885147, 26186194, 28514442, 33961781, 35271311]; OSBPL1A (IntAct/BioGRID) [PMID 26186194, 28514442, 29858488, 33961781].
VAPB interacts with OSBPL2 (IntAct/BioGRID) [PMID 24885147, 25416956, 26186194, 28514442, 31515488, 33961781]; OSBPL3 (IntAct/BioGRID) [PMID 23736259, 24885147, 26186194, 28514442, 33961781, 35271311]; OSBPL6 (IntAct/BioGRID) [PMID 23736259, 24885147, 26186194, 28514442, 33961781, 35271311]; OSBPL8 (BioGRID) [PMID 35271311]; OSBPL9 (IntAct/BioGRID) [PMID 19615732, 23736259, 24885147, 26186194, 28514442, 33961781 and 2 more]; OST4 (BioGRID) [PMID 35271311]; OTULINL (BioGRID) [PMID 31056421]; OXCT1 (BioGRID) [PMID 22939629]; PANX1 (BioGRID) [PMID 34079125]; PCM1 (BioGRID) [PMID 35384245]; PDGFRA (IntAct/BioGRID) [PMID 35384245]; PDGFRB (IntAct/BioGRID) [PMID 35384245]; PGRMC1 (BioGRID) [PMID 35271311]; PHB1 (BioGRID) [PMID 27025967, 31536960]; PIGK (BioGRID) [PMID 33961781, 35271311]; PIGS (BioGRID) [PMID 33961781]; PIGT (BioGRID) [PMID 33961781]; PIGU (BioGRID) [PMID 33961781]; PITPNM1 (IntAct/BioGRID) [PMID 23736259, 24885147, 26186194, 28514442, 33961781, 35271311]; PITPNM2 (IntAct/BioGRID) [PMID 26186194, 28514442, 33961781]; PITPNM3 (IntAct/BioGRID) [PMID 28514442, 33961781]; PITRM1 (BioGRID) [PMID 22939629]; PKN2 (IntAct/BioGRID) [PMID 26496610]; PLEKHA4 (BioGRID) [PMID 31091453]; PLGRKT (IntAct) [PMID 29568061].
VAPB interacts with POTEF (BioGRID) [PMID 26186194]; PPT1 (BioGRID) [PMID 25865307, 26217791]; PRKACA (IntAct/BioGRID) [PMID 23455922, 32707033, 33957083, 33961781, 35271311]; PRKACB (IntAct/BioGRID) [PMID 23455922, 26186194, 28514442, 33961781]; PRKACG (IntAct/BioGRID) [PMID 28514442, 33961781]; PRKAR1A (IntAct/BioGRID) [PMID 28514442, 31980649, 33961781, 35271311]; PRKAR1B (IntAct/BioGRID) [PMID 26186194, 28514442, 33961781]; PRKAR2B (BioGRID) [PMID 26186194]; PRKN (BioGRID) [PMID 35256949]; PTGES (IntAct/BioGRID) [PMID 32296183]; PTPN1 (BioGRID) [PMID 32877691]; PTPN12 (BioGRID) [PMID 28675297, 33961781]; PTPN5 (BioGRID) [PMID 27432908]; PTRH2 (BioGRID) [PMID 29568061]; PXMP2 (BioGRID) [PMID 34079125]; RAB11A (BioGRID) [PMID 34079125, 37232246]; RAB25 (BioGRID) [PMID 37232246]; RAB35 (BioGRID) [PMID 34079125]; RAB3B (BioGRID) [PMID 34079125]; RAB3GAP1 (IntAct/BioGRID) [PMID 24885147, 26186194, 28514442, 33961781, 35271311]; RAB3GAP2 (IntAct/BioGRID) [PMID 24885147, 26186194, 28514442, 33961781, 35271311]; RAB4A (BioGRID) [PMID 34079125]; RAB5A (BioGRID) [PMID 34079125]; RAB5C (BioGRID) [PMID 34079125]; RAB7A (BioGRID) [PMID 34432599].
VAPB interacts with RAB9A (IntAct/BioGRID) [PMID 29568061, 34079125]; RAC1 (BioGRID) [PMID 31871319]; RAC2 (BioGRID) [PMID 31871319]; RAC3 (BioGRID) [PMID 31871319]; RAF1 (BioGRID) [PMID 36244648]; RAI14 (IntAct/BioGRID) [PMID 28514442, 33961781]; RASSF1 (IntAct/BioGRID) [PMID 28514442, 33961781, 35271311]; RASSF3 (IntAct/BioGRID) [PMID 24366813, 33961781]; RB1CC1 (IntAct/BioGRID) [PMID 26186194, 28514442, 33961781, 34226595]; RECQL4 (BioGRID) [PMID 29229926]; REEP4 (IntAct/BioGRID) [PMID 32296183]; REEP5 (BioGRID) [PMID 34079125]; RET (IntAct/BioGRID) [PMID 35384245]; RETREG3 (IntAct/BioGRID) [PMID 32296183]; RFT1 (BioGRID) [PMID 26186194, 33961781]; RHBDD1 (BioGRID) [PMID 31177093]; RHBDD3 (BioGRID) [PMID 26186194]; RHBDF2 (BioGRID) [PMID 31177093]; RHOA (BioGRID) [PMID 31871319]; RHOC (BioGRID) [PMID 31871319]; RHOD (BioGRID) [PMID 31871319]; RHOF (BioGRID) [PMID 31871319]; RHOG (BioGRID) [PMID 31871319]; RHOH (BioGRID) [PMID 31871319]; RHOT2 (BioGRID) [PMID 32877691].
VAPB interacts with RIC8A (BioGRID) [PMID 33961781]; RIGI (BioGRID) [PMID 32513696]; RIN3 (IntAct/BioGRID) [PMID 32552912]; RMDN2 (IntAct/BioGRID) [PMID 25416956, 26186194, 28514442, 32296183, 33961781, 35271311]; RMDN3 (IntAct/BioGRID) [PMID 26186194, 28514442, 30841933, 32877691, 33961781, 34964862 and 1 more]; RNASEK (IntAct/BioGRID) [PMID 32296183]; RND2 (BioGRID) [PMID 31871319]; RNF111 (BioGRID) [PMID 32296183]; RNF4 (BioGRID) [PMID 29180619]; ROR1 (BioGRID) [PMID 34948065]; ROR2 (IntAct/BioGRID) [PMID 35384245]; ROS1 (IntAct/BioGRID) [PMID 35384245]; RPN1 (BioGRID) [PMID 34079125]; RPN2 (BioGRID) [PMID 24885147, 34079125, 36168628]; RTN3 (BioGRID) [PMID 35271311]; RTN4 (BioGRID) [PMID 35271311]; RYBP (IntAct) [PMID 34316702]; S100A16 (BioGRID) [PMID 22939629]; SACM1L (BioGRID) [PMID 33156328, 35271311]; SCAF4 (BioGRID) [PMID 22939629]; SCD (BioGRID) [PMID 26344197]; SCFD1 (BioGRID) [PMID 35271311]; SCN3B (IntAct/BioGRID) [PMID 32296183]; SCYL3 (BioGRID) [PMID 33961781]; SDCBP (IntAct) [PMID 32814053].
VAPB interacts with SEC22B (BioGRID) [PMID 22939629]; SEC61B (BioGRID) [PMID 34079125]; SEC62 (BioGRID) [PMID 34079125]; SEC63 (BioGRID) [PMID 33957083, 35271311]; SELENOI (BioGRID) [PMID 35271311]; SEPTIN9 (BioGRID) [PMID 22939629]; SKIC8 (IntAct) [PMID 32814053]; SLC1A1 (BioGRID) [PMID 33961781]; SLC1A3 (BioGRID) [PMID 33961781]; SLC22A1 (BioGRID) [PMID 31318583]; SLC22A15 (BioGRID) [PMID 33961781]; SLC25A24 (BioGRID) [PMID 31536960]; SLC25A35 (IntAct/BioGRID) [PMID 26186194, 28514442, 33961781]; SLC25A46 (BioGRID) [PMID 32877691]; SLC26A2 (IntAct/BioGRID) [PMID 26186194, 28514442, 33961781]; SLC35C2 (IntAct/BioGRID) [PMID 32296183]; SLC39A14 (BioGRID) [PMID 33961781]; SLC39A8 (IntAct/BioGRID) [PMID 28514442, 33961781]; SLC39A9 (IntAct/BioGRID) [PMID 28514442, 33961781]; SLC6A15 (IntAct/BioGRID) [PMID 26186194, 28514442, 33961781]; SLC7A2 (IntAct/BioGRID) [PMID 26186194, 28514442, 33961781]; SNCA (BioGRID) [PMID 36634849]; SNX19 (BioGRID) [PMID 33961781]; SNX2 (IntAct/BioGRID) [PMID 26186194, 28514442, 33961781]; SNX25 (IntAct/BioGRID) [PMID 26186194, 28514442, 33961781].
VAPB interacts with SNX5 (IntAct/BioGRID) [PMID 26186194, 28514442, 33961781]; SNX6 (IntAct/BioGRID) [PMID 26186194, 28514442, 33961781]; SOAT1 (BioGRID) [PMID 35271311]; SOX2 (BioGRID) [PMID 34732716]; SPCS3 (BioGRID) [PMID 35271311]; SPEG (IntAct/BioGRID) [PMID 28514442, 33961781]; SQOR (BioGRID) [PMID 34948065]; SQSTM1 (BioGRID) [PMID 33545068, 34948065]; SSR1 (BioGRID) [PMID 34079125]; SSR4 (BioGRID) [PMID 26344197, 35271311]; ST7 (BioGRID) [PMID 29395067]; STARD3 (IntAct/BioGRID) [PMID 24105263, 26186194, 33961781]; STARD3NL (IntAct) [PMID 24105263]; STIM1 (BioGRID) [PMID 34079125]; STK3 (IntAct/BioGRID) [PMID 28514442, 33961781]; STK4 (IntAct/BioGRID) [PMID 26186194, 28514442, 33961781, 35271311]; STOM (BioGRID) [PMID 31536960]; STX1A (BioGRID) [PMID 12651853, 24885147]; STX1B (BioGRID) [PMID 12651853, 24885147]; STX2 (BioGRID) [PMID 12651853]; STX3 (BioGRID) [PMID 33961781]; STX4 (BioGRID/HPRD) [PMID 10820264, 12651853, 34079125]; STX5 (BioGRID) [PMID 12651853]; STX7 (BioGRID) [PMID 34079125]; STYK1 (IntAct/BioGRID) [PMID 35384245].
VAPB interacts with SURF6 (IntAct/BioGRID) [PMID 30021884]; SYNE1 (BioGRID) [PMID 28514442, 33961781]; SYNE2 (IntAct/BioGRID) [PMID 28514442, 33961781]; SYNE3 (BioGRID) [PMID 34079125]; SYNE4 (BioGRID) [PMID 26186194]; SYNRG (IntAct/BioGRID) [PMID 26186194, 28514442, 33961781]; SYVN1 (BioGRID) [PMID 31056421]; TACC1 (IntAct/BioGRID) [PMID 26186194, 28514442, 33961781, 35271311]; TAF1A (BioGRID) [PMID 33961781]; TAP1 (BioGRID) [PMID 33961781]; TAP2 (BioGRID) [PMID 33961781]; TBC1D9B (BioGRID) [PMID 33961781]; TBX5 (BioGRID) [PMID 35182466]; TCTN2 (IntAct/BioGRID) [PMID 26638075]; TCTN3 (BioGRID) [PMID 33961781]; TECR (BioGRID) [PMID 35271311]; TFRC (BioGRID) [PMID 34709727]; TGOLN2 (IntAct/BioGRID) [PMID 29568061, 35696571]; TJP1 (BioGRID) [PMID 22939629]; TMED10 (BioGRID) [PMID 35271311]; TMEM101 (IntAct/BioGRID) [PMID 32296183]; TMEM216 (IntAct/BioGRID) [PMID 26638075]; TMEM252 (IntAct) [PMID 32296183]; TMEM43 (BioGRID) [PMID 34948065]; TMPO (BioGRID) [PMID 34079125].
VAPB interacts with TMT1A (BioGRID) [PMID 34079125]; TMX2 (IntAct/BioGRID) [PMID 32296183]; TOMM20 (IntAct/BioGRID) [PMID 29568061]; TOMM22 (IntAct/BioGRID) [PMID 29568061]; TP53 (BioGRID) [PMID 32807901]; TPTE (IntAct/BioGRID) [PMID 27880917]; TRIM67 (BioGRID) [PMID 36215168]; TRIOBP (IntAct/BioGRID) [PMID 28514442, 33961781]; TTC1 (IntAct/BioGRID) [PMID 25036637, 26186194, 28514442, 33961781, 35271311]; TTC39B (IntAct/BioGRID) [PMID 26186194, 28514442, 32296183, 33961781]; TUBA1A (BioGRID) [PMID 33961781]; TUBA1B (BioGRID) [PMID 35271311]; UBC (BioGRID) [PMID 24885147]; UBE3C (BioGRID) [PMID 33961781]; UBE4A (BioGRID) [PMID 26186194]; UBL4A (BioGRID) [PMID 23246001, 24885147]; UBXN7 (BioGRID) [PMID 35271311]; UNC93B1 (IntAct/BioGRID) [PMID 30833792]; UQCRC2 (BioGRID) [PMID 26344197]; UQCRFS1 (BioGRID) [PMID 22939629]; USP20 (IntAct/BioGRID) [PMID 19615732, 25416956, 28514442, 31515488, 32296183, 33961781]; USP33 (IntAct/BioGRID) [PMID 26186194, 28514442, 33961781]; VAMP1 (BioGRID/HPRD) [PMID 9920726]; VAMP2 (BioGRID/HPRD) [PMID 9920726]; VAMP8 (HPRD) [PMID 10820264].
VAPB interacts with VAPA (IntAct/BioGRID/HPRD) [PMID 9920726, 10820264, 16227268, 19515777, 26186194, 26496610 and 4 more]; VCL (BioGRID) [PMID 22939629]; VCP (BioGRID) [PMID 24885147]; VDAC3 (BioGRID) [PMID 22939629]; VHL (BioGRID) [PMID 22234250]; VKORC1 (BioGRID) [PMID 21103663]; VPS13A (IntAct/BioGRID) [PMID 26186194, 28514442, 33961781, 35271311]; VPS13C (IntAct/BioGRID) [PMID 28514442, 33961781, 35271311]; WASHC2A (IntAct/BioGRID) [PMID 30021884]; WDR44 (IntAct/BioGRID) [PMID 24885147, 26186194, 28514442, 33961781, 35271311]; WIF1 (BioGRID) [PMID 33961781]; YBX1 (BioGRID) [PMID 26343856]; YIF1A (IntAct) [PMID 23736259]; YIPF5 (IntAct) [PMID 23736259]; YWHAB (BioGRID) [PMID 35271311]; YWHAE (BioGRID) [PMID 35271311]; YWHAG (BioGRID) [PMID 35271311]; YWHAH (BioGRID) [PMID 35271311]; YWHAQ (BioGRID) [PMID 35271311]; YWHAZ (BioGRID) [PMID 35271311]; ZBTB22 (IntAct/BioGRID) [PMID 32296183]; ZDBF2 (IntAct/BioGRID) [PMID 26186194, 28514442, 33961781]; ZDHHC15 (IntAct/BioGRID) [PMID 32296183]; ZFPL1 (BioGRID) [PMID 34079125]; ZFYVE27 (IntAct) [PMID 19289470].
VAPB interacts with ZMPSTE24 (BioGRID) [PMID 35271311]; ZNF598 (BioGRID) [PMID 28685749]; ZRANB1 (BioGRID) [PMID 35944360].
VAPB is in a complex with ZFYVE27 (CORUM) [PMID 21976701].